# RP4-712E4.1

Organism: Homo sapiens
Source: miEAA, NPInter mature

microRNAs (1):
hsa-miR-106a-3p
